iModulon: RpoS iModulon
Species: Escherichia coli K-12 MG1655
Database: iModulonDB, dataset precise1k
Regulator: RpoS
Function: Master regulator of global stress response
Category: Uncharacterized
Overlap with the known regulon: precision 39%, recall 15%
Method: independent component analysis of an RNA expression compendium
Expression variance explained: 3.91%

Member genes:
- ldcC (b0186): lysine decarboxylase 2 [Amino acid transport and metabolism]
- yahK (b0325): aldehyde reductase, NADPH-dependent [Function unknown]
- yahO (b0329): DUF1471 domain-containing protein YahO [Function unknown]
- psiF (b0384): PsiF family protein [Function unknown]
- ybaY (b0453): PF09619 family lipoprotein YbaY [Function unknown]
- ybaA (b0456): DUF1428 domain-containing protein YbaA [Function unknown]
- ybdK (b0581): carboxylate-amine ligase [Nucleotide transport and metabolism]
- ybeL (b0643): DUF1451 domain-containing protein YbeL [Translation, ribosomal structure and biogenesis]
- ybgA (b0707): DUF1722 domain-containing protein YbgA [Function unknown]
- ybgS (b0753): PF13985 family protein YbgS [Function unknown]
- ybhN (b0788): conserved inner membrane protein YbhN [Function unknown]
- clsB (b0789): cardiolipin synthase B [Lipid transport and metabolism]
- ybhP (b0790): endonuclease/exonuclease/phosphatase domain-containing protein YbhP [Replication, recombination and repair]
- mcbA (b0806): DUF1471 domain-containing protein McbA [Function unknown]
- ybiO (b0808): moderate conductance mechanosensitive channel [Cell wall/membrane/envelope biogenesis]
- dps (b0812): stationary phase nucleoid protein that sequesters iron and protects DNA from damage [Inorganic ion transport and metabolism]
- yliI (b0837): aldose sugar dehydrogenase YliI [Carbohydrate transport and metabolism]
- ybjP (b0865): DUF3828 domain-containing lipoprotein YbjP [Cell wall/membrane/envelope biogenesis]
- poxB (b0871): pyruvate oxidase [Energy production and conversion]
- ycaC (b0897): putative hydrolase [Secondary metabolites biosynthesis, transport, and catabolism]
- ycaP (b0906): DUF421 domain-containing protein YcaP [Function unknown]
- yccJ (b1003): PF13993 family protein YccJ [Function unknown]
- wrbA (b1004): NAD(P)H:quinone oxidoreductase [Function unknown]
- msyB (b1051): acidic protein that suppresses heat sensitivity of a secY mutant [Function unknown]
- ycgB (b1188): PF04293 family protein YcgB [Function unknown]
- ymgE (b1195): PF04226 family protein YmgE [Function unknown]
- treA (b1197): periplasmic trehalase [Carbohydrate transport and metabolism]
- chaB (b1217): putative cation transport regulator ChaB [Transcription]
- yciF (b1258): DUF892 domain-containing protein YciF [Function unknown]
- yciG (b1259): protein YciG
- dgcM (b1341): diguanylate cyclase DgcM [Signal transduction mechanisms]
- ydcK (b1428): putative enzyme YdcK [Function unknown]
- ydcS (b1440): putative ABC transporter periplasmic binding protein/polyhydroxybutyrate synthase [Inorganic ion transport and metabolism]
- ydcT (b1441): putative ABC transporter ATP-binding protein YdcT [Inorganic ion transport and metabolism]
- curA (b1449): NADPH-dependent curcumin/dihydrocurcumin reductase [Function unknown]
- mcbR (b1450): DNA-binding transcriptional dual regulator McbR [Transcription]
- yncG (b1454): putative glutathione S-transferase YncG [Post-translational modification, protein turnover,and chaperones]
- adhP (b1478): ethanol dehydrogenase/alcohol dehydrogenase [Energy production and conversion]
- sra (b1480): 30S ribosomal subunit protein S22 [Translation, ribosomal structure and biogenesis]
- osmC (b1482): osmotically inducible peroxiredoxin [Post-translational modification, protein turnover,and chaperones]
- lsrR (b1512): DNA-binding transcriptional repressor LsrR [Transcription]
- tam (b1519): trans-aconitate 2-methyltransferase [Translation, ribosomal structure and biogenesis]
- ydeI (b1536): BOF family protein YdeI [Function unknown]
- sodC (b1646): superoxide dismutase (Cu-Zn) [Inorganic ion transport and metabolism]
- ydhS (b1668): FAD/NAD(P) binding domain-containing protein YdhS [Function unknown]
- ldtE (b1678): L,D-transpeptidase LdtE [Cell wall/membrane/envelope biogenesis]
- ydiZ (b1724): protein YdiZ [Function unknown]
- yniA (b1725): putative kinase YniA [Carbohydrate transport and metabolism]
- katE (b1732): catalase II [Inorganic ion transport and metabolism]
- osmE (b1739): osmotically-inducible lipoprotein OsmE [Cell wall/membrane/envelope biogenesis]
- yeaG (b1783): protein kinase YeaG [Signal transduction mechanisms]
- yeaH (b1784): DUF444 domain-containing protein YeaH [Function unknown]
- yeaQ (b1795): PF04226 family protein YeaQ [Function unknown]
- yebV (b1836): protein YebV [Function unknown]
- yebF (b1847): secreted protein YebF [Function unknown]
- otsA (b1896): trehalose-6-phosphate synthase [Carbohydrate transport and metabolism]
- otsB (b1897): trehalose-6-phosphate phosphatase [Carbohydrate transport and metabolism]
- amyA (b1927): alpha-amylase [Carbohydrate transport and metabolism]
- yodD (b1953): stress-induced protein [Function unknown]
- yedP (b1955): putative mannosyl-3-phosphoglycerate phosphatase [Function unknown]
- hchA (b1967): protein/nucleic acid deglycase 1 [Translation, ribosomal structure and biogenesis]
- yegP (b2080): DUF1508 domain-containing protein YegP [Function unknown]
- yegS (b2086): lipid kinase [Nucleotide transport and metabolism]
- fbaB (b2097): fructose-bisphosphate aldolase class I [Nucleotide transport and metabolism]
- yehE (b2112): DUF2574 domain-containing protein YehE [Function unknown]
- mlrA (b2127): DNA-binding transcriptional activator MlrA [Transcription]
- yehW (b2128): glycine betaine ABC transporter membrane subunit YehW [Inorganic ion transport and metabolism]
- yehX (b2129): glycine betaine ABC transporter ATP binding subunit YehX [Inorganic ion transport and metabolism]
- yehY (b2130): glycine betaine ABC transporter membrane subunit YehY [Inorganic ion transport and metabolism]
- osmF (b2131): glycine betaine ABC transporter periplasmic binding protein OsmF [Cell wall/membrane/envelope biogenesis]
- yohF (b2137): putative oxidoreductase with NAD(P)-binding Rossmann-fold domain [Lipid transport and metabolism]
- elaB (b2266): tail anchored inner membrane protein [Function unknown]
- yfcG (b2302): disulfide reductase [Post-translational modification, protein turnover,and chaperones]
- yfdC (b2347): inner membrane protein YfdC [Inorganic ion transport and metabolism]
- talA (b2464): transaldolase A [Nucleotide transport and metabolism]
- tktB (b2465): transketolase 2 [Carbohydrate transport and metabolism]
- yphA (b2543): putative inner membrane protein [Function unknown]
- yfiL (b2602): DUF2799 domain-containing lipoprotein YfiL [Function unknown]
- lhgO (b2660): L-2-hydroxyglutarate oxidase [Energy production and conversion]
- gabD (b2661): NADP(+)-dependent succinate-semialdehyde dehydrogenase [Energy production and conversion]
- gabT (b2662): 4-aminobutyrate aminotransferase GabT [Amino acid transport and metabolism]
- gabP (b2663): 4-aminobutyrate:H(+) symporter [Amino acid transport and metabolism]
- kbp (b2665): K(+) binding protein [Function unknown]
- ygaM (b2672): DUF883 domain-containing protein YgaM [Function unknown]
- rpoS (b2741): RNA polymerase, sigma S (sigma 38) factor [Transcription]
- ygdI (b2809): DUF903 domain-containing lipoprotein YgdI [Cell wall/membrane/envelope biogenesis]
- yghA (b3003): NADP(+)-dependent aldehyde reductase [Lipid transport and metabolism]
- dkgA (b3012): methylglyoxal reductase DkgA [Function unknown]
- ygiW (b3024): BOF family protein YgiW [Function unknown]
- patA (b3073): putrescine aminotransferase [Coenzyme transport and metabolism]
- yqjC (b3097): DUF1090 domain-containing protein YqjC [Function unknown]
- yqjD (b3098): ribosome- and membrane-associated DUF883 domain-containing protein YqjD [Function unknown]
- yqjE (b3099): conserved inner membrane protein YqjE [Function unknown]
- yqjK (b3100): conserved protein YqjK [Function unknown]
- yqjG (b3102): glutathionyl-hydroquinone reductase YqjG [Post-translational modification, protein turnover,and chaperones]
- yhbO (b3153): protein/nucleic acid deglycase 2 [Function unknown]
- yhcO (b3239): putative barnase inhibitor [Transcription]
- yhdW (b3268): putative ABC transporter periplasmic binding protein YhdW
- bfr (b3336): bacterioferritin [Inorganic ion transport and metabolism]
- fic (b3361): putative adenosine monophosphate--protein transferase Fic [Cell cycle control, cell division, chromosome partitioning]
- yhfG (b3362): DUF2559 domain-containing protein YhfG [Function unknown]
- ggt (b3447): glutathione hydrolase proenzyme [Cell wall/membrane/envelope biogenesis]
- uspB (b3494): putative universal stress (ethanol tolerance) protein B [Function unknown]
- dtpB (b3496): dipeptide/tripeptide:H(+) symporter DtpB [Intracellular trafficking, secretion, and vesicular transport]
- yhjG (b3524): AsmA family protein YhjG [Cell wall/membrane/envelope biogenesis]
- yhjY (b3548): conserved protein YhjY [Cell motility]
- yiaG (b3555): putative DNA-binding transcriptional regulator YiaG [Transcription]
- aldB (b3588): aldehyde dehydrogenase B [Energy production and conversion]
- ysgA (b3830): putative dienelactone hydrolase [Secondary metabolites biosynthesis, transport, and catabolism]
- yjdN (b4107): conserved protein YjdN [Function unknown]
- yjdI (b4126): PF06902 family protein YjdI [Function unknown]
- yjdJ (b4127): putative N-acetyltransferase YjdJ [Function unknown]
- blc (b4149): outer membrane lipoprotein Blc [Cell wall/membrane/envelope biogenesis]
- yjfI (b4181): conserved protein YjfI [Function unknown]
- yjfJ (b4182): putative transcriptional regulator effector protein [Transcription]
- ytfK (b4217): DUF1107 domain-containing protein YtfK [Function unknown]
- yjgH (b4248): RutC family protein YjgH [Translation, ribosomal structure and biogenesis]
- ahr (b4269): aldehyde reductase, NADPH-dependent [Energy production and conversion]
- osmY (b4376): periplasmic chaperone OsmY [Function unknown]
- ecnB (b4411): bacteriolytic entericidin B lipoprotein [Function unknown]
- ytjA (b4568): DUF1328 domain-containing protein YtjA [Function unknown]
- ynaL (b4743): protein YnaL
